Experiment (factor, PMID, method, cell type, species): TP53 22127205 CHIPSEQ IMR90 HUMAN
Species: Homo sapiens
Database: ChEA3, literature ChIP-seq library
Content: genes bound by the factor in one published ChIP-seq study

Putative targets (867):
AARS2, ABCB6, ABCB9, ABCF2, ABHD1, ABHD5, ABL1, ACAD11, ACADVL, ACAP1, ACBD6, ACSF2, ACTA2, ACTB, ACTBL2, ACTN4, ADAM15, ADAM19, ADGRB2, ADIPOR1, ADPGK, ADRB2, AEBP2, AEN, AFAP1L1,
AGAP1, AGL, AGO1, AGPS, AIMP1, AKAP10, AKAP13, AKAP6, AKAP9, ALAD, ALDH3A1, ALOX5, AMBRA1, AMOTL2, AMZ2, ANKHD1, ANKHD1-EIF4EBP3, ANKRD11, ANKRD12, ANKRD17, ANKRD19P, ANKZF1, AP4S1, APAF1, APBB2,
APBB3, APOLD1, ARCN1, ARHGAP22, ARHGAP23, ARHGAP26, ARHGEF12, ARHGEF3, ARID3A, ARID3B, ARL2, ARL8B, ARSG, ASB16, ASCC3, ASTN2, ASXL3, ATAD2B, ATF3, ATG4A, ATG9A, ATL1, ATN1, ATP2A2, ATRIP,
ATXN7L3, AXL, B3GAT2, BABAM2, BACH1, BANF2, BAX, BBC3, BBS9, BCAS3, BCL2L1, BEST4, BICD1, BICRA, BIN2, BIRC8, BLOC1S2, BLTP2, BTBD19, BTG2, C2CD4A, CA9, CAMK2D, CAMK4, CAPN12,
CAPNS1, CAPZA2, CARS1, CAVIN2, CC2D1A, CCDC158, CCDC47, CCDC51, CCDC57, CCDC85B, CCND2, CCNG1, CCNG2, CD180, CD70, CD79A, CDC42BPB, CDC42EP3, CDC50A, CDC73, CDH16, CDKL1, CDKN1A, CDS2, CEND1,
CENPS, CEP104, CEP131, CEP68, CERS5, CES2, CFAP144, CFAP57, CFL1P1, CFTR, CGREF1, CHAD, CHAMP1, CHD9, CHI3L2, CHMP4A, CHMP7, CHPF2, CHRM4, CIAO2B, CIMIP2A, CLDN1, CLEC18B, CLK3, CLRN3,
CLUL1, CMBL, CNTRL, COL11A2, COL13A1, COL1A1, COL2A1, CORT, COX18, COX5A, COX6A1, COX6B2, CPA1, CPA2, CPA5, CPEB2, CPM, CR1L, CREB3, CRELD1, CRLF1, CROCC, CROCCP2, CSPG4, CSRP1,
CTDNEP1, CTF1, CTPS1, CTSW, CUEDC1, CWF19L1, CYP3A4, CYP3A7, DCAF12, DCK, DCP1A, DCP1B, DCST1, DCST2, DCUN1D3, DDB2, DDX41, DDX42, DEAF1, DENND2D, DENND5B, DENND6B, DERL3, DGCR6, DGKH,
DGKZ, DHDH, DHRS1, DHX37, DLG4, DMRTC2, DNAJA1, DNAJC22, DNAJC5B, DOK3, DPEP3, DRAM1, DRAP1, DRC5, DSE, DSN1, DVL2, DYNLT4, E2F7, EBNA1BP2, EDC3, EDEM1, EDF1, EDN2, EEA1,
EFCAB5, EFNA4, EFR3A, EGFL7, EGFLAM, EI24, EIF3K, EIF3L, EIF4EBP3, EIF5A, ELAPOR1, ELFN2, ELK3, ELOVL2, EMC3, ENO2, ENOSF1, ENTPD6, EPHA2, EPHB2, EPHB4, EPS8L2, ERBB2, ERBIN, EVC,
EVI5L, EXOC3, FADS6, FAM13C, FARP2, FAS, FASN, FBRS, FBXL14, FBXL18, FBXL19, FBXL19-AS1, FBXO22, FBXW4, FCHO2, FDXR, FER, FGFR1, FHL2, FIBCD1, FIBP, FITM2, FLAD1, FOSL1, FOXN3,
FRG2C, FRMD4A, FRMD8, FSCN1, FST, FTL, FTSJ3, GABARAP, GADD45A, GAL3ST4, GAN, GARIN5B, GAS6, GATC, GBA2, GBE1, GCC2, GDF15, GDNF, GHDC, GLB1L, GLG1, GLIPR2, GLRX2, GML,
GNG12, GNG7, GNRH2, GPATCH1, GPC1, GPC2, GPC3, GPHN, GPM6A, GPR180, GPS2, GPX1, GRB7, GRIN2C, GSDMA, GSDME, GSE1, GSN, GYS1, H3-3A, HAAO, HAUS6, HCRT, HDAC11, HECW1,
HELZ, HEPHL1, HGFAC, HNRNPUL1, HOXA3, HOXA4, HOXA5, HOXA6, HPDL, HS3ST3B1, HSD17B8, HSF2BP, IGF2BP2, IGFL2, IGFL3, IKBIP, IKZF3, IL11, IL17RC, IL33, INHA, INPP5B, INPP5K, IPO4, IQCE,
IQCH, IRF2BP2, ISG20, ISYNA1, ITGAM, ITPA, JADE3, JAG1, JUN, KAT6A, KBTBD6, KCNC2, KCNH4, KCNJ12, KCNK18, KCNN4, KCTD18, KDM6A, KIF2A, KISS1R, KITLG, KLHL12, KLHL25, KMT5C, KNDC1,
KRT222, LACTB, LAPTM5, LASP1, LATS2, LBX1, LBX1-AS1, LENEP, LGR6, LIF, LIMA1, LINC00189, LMNA, LMNB1, LOXHD1, LRFN4, LRP1, LRR1, LRRC25, LRRC47, LRRC8B, LSG1, LSM3, LTBR, LYPD4,
LYPD5, LYST, M6PR, MAD1L1, MAK16, MAMDC4, MAN1C1, MANEAL, MAP3K20, MAP4, MAP4K4, MAPK10, MAST4, MCM4, MCPH1, MDK, MDM2, MDP1, MED26, MED4, METAP1, MEX3B, MFSD2A, MGAT2, MGRN1,
MICALL1, MICU2, MINPP1, MIR219A1, MIR23A, MIR24-2, MIR27A, MIR30C2, MIR324, MIR624, MIR661, MIR671, MIR7-2, MIR937, MKLN1, MLLT10, MOAP1, MOB1B, MRAP2, MRPL57, MRPS23, MRPS26, MRPS31, MSI2, MTF1,
MTHFD1L, MTMR10, MTSS2, MUTYH, MYCL, MYO1C, MYO1E, MYO3B, N4BP2, NAALADL1, NAB2, NACC2, NAP1L4, NAV3, NBPF1, NEAT1, NECTIN1, NEGR1, NEK7, NELFB, NEMP1, NEURL1B, NEURL4, NEUROD2, NF1,
NFKBIZ, NHLH2, NHS, NKX2-6, NKX3-1, NOTCH1, NOTCH3, NPM2, NR4A2, NRBP2, NRG1, NSFL1C, NSUN2, NT5C1B, NUDCD2, NUDT15, OAT, OBSL1, OC90, OR52K2, ORC4, OSBPL3, OSM, P2RY2, PAIP1,
PAK6, PALLD, PANX1, PARP12, PC, PCBD2, PCNA, PCNX2, PDGFC, PDGFRA, PDLIM7, PDSS2, PGD, PGF, PGPEP1, PHC1, PHF12, PHF14, PHF20, PHF23, PHLDA3, PHLDB1, PHPT1, PI4KA, PIDD1,
PKD2L1, PKN2, PLCB2, PLCG2, PLEC, PLEKHF2, PLEKHG1, PLEKHG7, PLK2, PLK3, PLN, PLS1, PLXDC1, PLXNB1, PLXNB2, PMAIP1, PNPLA2, PODNL1, POFUT3, POLE2, POLE3, POLR2I, POU2F3, POU3F1, PPDPF,
PPM1D, PPP1R1B, PPP4R1, PPP4R3A, PRAG1, PRC1, PRDM1, PREB, PRKAG2, PRKAR1B, PRKCE, PRKDC, PRODH, PRR14, PRR5, PRR5-ARHGAP8, PRRT3, PRSS12, PRX, PSD2, PSMC5, PSMD3, PTCH2, PTEN, PTK6,
PTP4A1, PTPN14, PTPN6, PTPRA, PTPRM, PUF60, PUM1, PVT1, PXDN, PXYLP1, QRFP, RAB10, RAB1A, RAB42, RABGGTA, RANGAP1, RAP2B, RARRES1, RASL11A, RBBP4, RBPJ, RCC2, RCCD1, RCE1, RCN1,
RDH14, REC8, RECK, REV3L, RFLNA, RGP1, RGS12, RGS8, RHOA, RHOBTB2, RHPN2, RILP, RILPL1, RIMS2, RING1, RPL21, RPL21P28, RPL23, RPL36AL, RPLP2, RPP25, RPS19, RPS27L, RPTOR, RRAD,
RRAGA, RRAGD, RRBP1, RRM2, RRM2B, RRP1B, RSAD1, RSBN1L, RSF1, RTKN, RTN3, RTP1, RUNX3, RXRB, S100A2, S100A3, SAC3D1, SACK1C, SACS, SAE1, SAMD12, SARS1, SAXO1, SBF2, SCAMP1,
SCAND1, SCARF1, SCARNA8, SCIN, SCN2B, SCN4B, SCNN1A, SCRIB, SCRT2, SDF2, SDK2, SEC61A1, SELENOM, SERTAD1, SERTAD3, SESN1, SESN2, SEZ6, SF3A3, SGCB, SGO2, SHROOM3, SIAH2, SIRPB2, SKA3,
SKI, SLC12A2, SLC12A4, SLC16A3, SLC25A15, SLC25A22, SLC25A45, SLC2A8, SLC30A1, SLC34A3, SLC35A4, SLC35E4, SLC38A10, SLC38A2, SLC39A7, SLC43A2, SLC4A11, SLC5A5, SLC9A3, SMAD3, SMAGP, SMARCB1, SMARCD2, SMARCD3, SMARCE1,
SMOC1, SMTN, SMU1, SMYD3, SNAP29, SNHG12, SNORA16A, SNORA21, SNORA27, SNORA44, SNORA52, SNORA61, SNORD102, SNORD12, SNORD12B, SNORD12C, SNORD92, SNORD93, SNORD99, SNX15, SORCS2, SPAG9, SPATA18, SPATS2, SPEN,
SPR, SQLE, SRA1, SRC, SRD5A1, SRSF9, SRXN1, SSBP4, ST20, STAG3, STARD3, STARD4, STAT5B, STAT6, STAU2, STEAP3, STK17A, STK24, STK25, STOM, STRN3, SUGT1P3, SULT1C4, SUPT6H, SUSD1,
SUSD6, SYNC, SYNE1, TBC1D22B, TBC1D4, TBCB, TBCK, TBX2, TCAM1P, TCF23, TCN2, TCP11L1, TENT5A, TESK2, TFDP1, TGDS, TGFBI, TGFBR3, TGM1, THBS2, TKT, TLCD5, TLE1, TLN1, TM9SF1,
TMA7, TMEFF1, TMEM106C, TMEM130, TMEM150B, TMEM217, TMEM44, TMEM80, TMUB2, TNFRSF10A, TNFRSF10B, TNFRSF10C, TNFRSF10D, TNRC18, TOE1, TP53INP1, TPM2, TPX2, TRANK1, TRIAP1, TRIM22, TRIM32, TRIM5, TRIM55, TRIT1,
TRNAU1AP, TRPC1, TRPC2, TRPM1, TRPV4, TRRAP, TSGA10, TSLIG3B, TSPAN14, TSSK4, TUBB4B, TUSC3, TXNDC15, TYMS, UBA52, UBALD1, UBE2G2, UBE2J1, UBE2Q2, UBN2, UBR5, UBTF, UBXN2A, UGCG, ULK2,
UNC45A, UNC5B, UPF1, UQCC1, USP10, USP4, USP6, UST, UTF1, VAC14, VAMP4, VAPA, VAV2, VENTX, VOPP1, VPS13C, WDR43, WDR54, XPC, XPO7, YAP1, YRDC, YWHAH, ZBED4, ZBTB7B,
ZC3H7B, ZFAND2B, ZMAT3, ZNF205, ZNF205-AS1, ZNF250, ZNF337, ZNF397, ZNF506, ZNF572, ZNF594, ZNF654, ZNF79, ZNFX1, ZSCAN10, ZSCAN30, ZSWIM4
